Organism: Rattus norvegicus
Source: Alliance of Genome Resources disease annotations
Evidence codes: IDA direct assay; IEA electronic annotation; IEP expression pattern; IMP mutant phenotype

Associated genes (28):
- Mif (macrophage migration inhibitory factor): marker, IEP PMID:12853844; IEP PMID:19066630
- Ngfr (nerve growth factor receptor): marker, IEP PMID:18189308
- Bdnf (brain-derived neurotrophic factor): implicated, IMP PMID:20079809 | marker, IEP PMID:9631447
- Muc2 (mucin 2, oligomeric mucus/gel-forming): marker via orthology, IEA based on MUC2 (Hsa)
- Tlr5 (toll-like receptor 5): implicated via orthology, IEA based on TLR5 (Hsa)
- Csf3 (colony stimulating factor 3): marker, IEP PMID:18848347
- Cat (catalase): marker, IEP PMID:26109091
- Adcyap1r1 (ADCYAP receptor type I): marker, IEP PMID:18563302
- Il4 (interleukin 4): marker, IEP PMID:18848347
- Muc5ac (mucin 5AC, oligomeric mucus/gel-forming): marker via orthology, IEA based on MUC5AC (Hsa)
- Lta (lymphotoxin alpha): marker, IEP PMID:11948286
- Tacr1 (tachykinin receptor 1): implicated, IMP PMID:17382773
- Il18 (interleukin 18): marker, IEP PMID:18848347
- Ptger4 (prostaglandin E receptor 4): implicated, IDA PMID:20860016
- Tph2 (tryptophan hydroxylase 2): marker, IEP PMID:34628661
- Sod1 (superoxide dismutase 1): marker, IEP PMID:26109091
- Il2 (interleukin 2): implicated, IDA PMID:20860016
- Ptgs2 (prostaglandin-endoperoxide synthase 2): implicated, IMP PMID:20602232
- Mpo (myeloperoxidase): marker, IEP PMID:19418724
- Ngf (nerve growth factor): implicated, IMP PMID:19996110
- Esr2 (estrogen receptor 2): marker, IEP PMID:16894621
- Kdr (kinase insert domain receptor): implicated, IDA PMID:21412823
- Cx3cr1 (C-X3-C motif chemokine receptor 1): marker, IEP PMID:16651033
- Cx3cl1 (C-X3-C motif chemokine ligand 1): marker, IEP PMID:16651033
- Tnf (tumor necrosis factor): marker, IEP PMID:11948286
- Sod2 (superoxide dismutase 2): marker, IEP PMID:26109091
- Adcyap1 (adenylate cyclase activating polypeptide 1): marker, IEP PMID:18563302
- Il1b (interleukin 1 beta): implicated, IDA PMID:23000860 | marker, IEP PMID:11948286

Further genes annotated to more specific terms (23):
- Adrb2 (adrenoceptor beta 2)
- Aif1 (allograft inflammatory factor 1)
- Ccnd1 (cyclin D1)
- Cdk2 (cyclin dependent kinase 2)
- Cdk6 (cyclin-dependent kinase 6)
- Crp (C-reactive protein)
- Csf1 (colony stimulating factor 1)
- Csf2 (colony stimulating factor 2)
- Cxcl1 (C-X-C motif chemokine ligand 1)
- Cxcl10 (C-X-C motif chemokine ligand 10)
- Cxcl11 (C-X-C motif chemokine ligand 11)
- Erbb2 (erb-b2 receptor tyrosine kinase 2)
- Erbb4 (erb-b2 receptor tyrosine kinase 4)
- Gsr (glutathione-disulfide reductase)
- Hif1a (hypoxia inducible factor 1 subunit alpha)
- Lcn2 (lipocalin 2)
- Mapk14 (mitogen activated protein kinase 14)
- Mki67 (marker of proliferation Ki-67)
- Mtor (mechanistic target of rapamycin kinase)
- Nos2 (nitric oxide synthase 2)
- Nrg1 (neuregulin 1)
- Vcam1 (vascular cell adhesion molecule 1)
- Vegfa (vascular endothelial growth factor A)

Disease: cystitis
A bladder disease that is characterized by inflammation of the bladder.
Identifier: DOID:1679
Synonyms: Cystitides
Parent terms: is a bladder disease
Child terms with annotated genes: hemorrhagic cystitis (1); acute cystitis (1); interstitial cystitis (22)
